# NPPB

Organism: Homo sapiens
Source: miEAA, NPInter mature

microRNAs (18):
- hsa-miR-1184
- hsa-miR-181c-3p
- hsa-miR-2115-3p
- hsa-miR-224-3p
- hsa-miR-296-3p
- hsa-miR-3121-3p
- hsa-miR-3148
- hsa-miR-323a-3p
- hsa-miR-4288
- hsa-miR-4303
- hsa-miR-548c-3p
- hsa-miR-589-3p
- hsa-miR-597-5p
- hsa-miR-617
- hsa-miR-627-5p
- hsa-miR-632
- hsa-miR-655-3p
- hsa-miR-657
